Organism: Mus musculus
Source: miEAA, NPInter mature

microRNAs (1):
mmu-miR-582-5p

microRNA set: NONMMUG038362
